Relations of Homo sapiens GOLGA5 in curated interaction databases, through Pathway Commons

GOLGA5 interacts with ACKR2 (BioGRID) [PMID 33961781]; ADAM21 (IntAct/BioGRID) [PMID 28514442]; ADGRE5 (BioGRID) [PMID 33961781]; ADORA2B (BioGRID) [PMID 33961781]; AOC2 (IntAct/BioGRID) [PMID 28514442, 33961781]; APOA1 (IntAct) [PMID 33845483]; ARF1 (BioGRID) [PMID 35844135]; ARF3 (BioGRID) [PMID 35844135]; ARF4 (BioGRID) [PMID 35844135]; ARF5 (BioGRID) [PMID 35844135]; ARF6 (BioGRID) [PMID 34079125]; ARFRP1 (BioGRID) [PMID 35844135]; ARL1 (BioGRID) [PMID 35844135]; ARL15 (BioGRID) [PMID 35844135]; ARL5A (BioGRID) [PMID 35844135]; ARL5B (BioGRID) [PMID 35844135]; ASGR2 (IntAct/BioGRID) [PMID 26186194, 28514442]; ATG2A (IntAct) [PMID 31412244]; ATP2B2 (IntAct/BioGRID) [PMID 28514442, 33961781]; ATP5F1C (BioGRID) [PMID 33961781]; ATP5PF (BioGRID) [PMID 33961781]; AVPR2 (BioGRID) [PMID 33961781]; B3GAT1 (BioGRID) [PMID 34079125]; B4GALT3 (IntAct/BioGRID) [PMID 26186194, 28514442, 33961781]; BET1 (IntAct/BioGRID) [PMID 29568061].
GOLGA5 interacts with BMAL1 (IntAct/BioGRID) [PMID 27173435]; BRCA1 (BioGRID) [PMID 26831064]; C3AR1 (IntAct/BioGRID) [PMID 28514442, 33961781]; C5AR1 (BioGRID) [PMID 33961781]; CACNG6 (BioGRID) [PMID 33961781]; CAV1 (BioGRID) [PMID 34079125]; CAVIN1 (IntAct/BioGRID) [PMID 27173435]; CCDC107 (IntAct/BioGRID) [PMID 28514442, 33961781]; CCDC93 (IntAct/BioGRID) [PMID 27173435]; CCHCR1 (IntAct/BioGRID) [PMID 27173435]; CCR6 (BioGRID) [PMID 33961781]; CD151 (BioGRID) [PMID 33961781]; CD27 (IntAct/BioGRID) [PMID 26186194, 28514442, 33961781]; CD79B (IntAct/BioGRID) [PMID 28514442, 33961781]; CDC42 (IntAct/BioGRID) [PMID 26496610, 31871319]; CDH1 (BioGRID) [PMID 25468996]; CEACAM21 (IntAct/BioGRID) [PMID 26186194, 28514442, 33961781]; CFTR (IntAct) [PMID 36012204]; CHST14 (IntAct/BioGRID) [PMID 28514442, 33961781]; CLOCK (IntAct/BioGRID) [PMID 27173435]; CUX1 (BIND/HPRD) [PMID 15718469]; CYB5B (BioGRID) [PMID 33961781]; DISC1 (IntAct) [PMID 31413325]; DNAJC5 (BioGRID) [PMID 33957083]; DZIP3 (IntAct/BioGRID) [PMID 27173435].
GOLGA5 interacts with EBAG9 (BioGRID) [PMID 34079125]; EIPR1 (IntAct/BioGRID) [PMID 27173435]; ELOVL5 (BioGRID) [PMID 34079125]; EMD (BioGRID) [PMID 34079125]; ENTPD2 (BioGRID) [PMID 33961781]; ERBB3 (IntAct/BioGRID) [PMID 35384245]; ERGIC1 (BioGRID) [PMID 34079125]; ERGIC2 (BioGRID) [PMID 34079125]; ESR2 (BioGRID) [PMID 29509190]; EXOC1 (IntAct/BioGRID) [PMID 28514442, 33961781]; EXTL3 (BioGRID) [PMID 33961781]; F2RL1 (BioGRID) [PMID 33961781]; FGFR1 (IntAct/BioGRID) [PMID 35384245]; FGFR2 (IntAct/BioGRID) [PMID 35384245]; FHIP2A (IntAct/BioGRID) [PMID 34882091]; FHIP2B (IntAct/BioGRID) [PMID 34882091]; FZD7 (BioGRID) [PMID 33961781]; GABBR1 (BioGRID) [PMID 33961781]; GBF1 (BioGRID) [PMID 31519766]; GGA2 (BioGRID) [PMID 31076515]; GIT2 (IntAct/BioGRID) [PMID 27173435]; GJA1 (BioGRID) [PMID 34079125]; GJD3 (BioGRID) [PMID 34079125]; GOLGA1 (BioGRID) [PMID 34079125]; GOLGA2 (IntAct/BioGRID) [PMID 29568061, 34079125].
GOLGA5 interacts with GORASP1 (BioGRID) [PMID 34079125]; GPR161 (IntAct/BioGRID) [PMID 28514442, 33961781]; GPR17 (BioGRID) [PMID 33961781]; GPR173 (BioGRID) [PMID 33961781]; GPR35 (BioGRID) [PMID 33961781]; GRIPAP1 (IntAct/BioGRID) [PMID 27173435]; HAUS6 (IntAct/BioGRID) [PMID 27173435]; HDAC1 (BioGRID) [PMID 34709266]; HMG20A (IntAct/BioGRID) [PMID 27173435]; HOOK2 (IntAct) [PMID 34882091]; HOOK3 (BioGRID) [PMID 28718761]; HPN (BioGRID) [PMID 33961781]; HRAS (IntAct) [PMID 30194290]; HSD17B11 (BioGRID) [PMID 34079125]; HSD3B7 (BioGRID) [PMID 34079125]; HTR1B (BioGRID) [PMID 33961781]; HTR2C (IntAct/BioGRID) [PMID 28514442, 33961781]; IPPK (IntAct/BioGRID) [PMID 28514442, 33961781]; ITSN1 (BioGRID) [PMID 22558309]; KBTBD4 (BioGRID) [PMID 33417871]; KCNJ6 (BioGRID) [PMID 33961781]; KCNK4 (BioGRID) [PMID 33961781]; KDM1A (IntAct/BioGRID) [PMID 27173435, 34709266]; KDSR (BioGRID) [PMID 33961781]; KRAS (IntAct) [PMID 30194290].
GOLGA5 interacts with KRTCAP3 (BioGRID) [PMID 33961781]; LAMP2 (BioGRID) [PMID 34079125]; LAMP3 (BioGRID) [PMID 34079125]; LAMTOR1 (BioGRID) [PMID 34079125]; LCK (BioGRID) [PMID 34079125]; LPAR1 (IntAct/BioGRID) [PMID 26186194, 28514442, 33961781]; LPAR2 (BioGRID) [PMID 33961781]; MARCKS (BioGRID) [PMID 34079125]; MAX (BIND/IntAct/BioGRID) [PMID 12808131, 27173435]; MTMR4 (IntAct/BioGRID) [PMID 27880917]; MTNAP1 (BioGRID) [PMID 32877691]; MYC (BIND) [PMID 12808131]; NAA40 (BioGRID) [PMID 33916271]; NCDN (BioGRID) [PMID 28561026]; NCKAP5L (IntAct/BioGRID) [PMID 27173435]; NEK4 (IntAct/BioGRID) [PMID 25798074]; NIPAL1 (BioGRID) [PMID 33961781]; NRAS (IntAct/BioGRID) [PMID 30194290, 30639242]; NUF2 (IntAct/BioGRID) [PMID 27173435]; NUP155 (BioGRID) [PMID 34079125]; NUP35 (BioGRID) [PMID 32344865]; OCLN (BioGRID) [PMID 34079125]; OCRL (BioGRID/HPRD) [PMID 9915833, 16902405]; ODAD3 (IntAct/BioGRID) [PMID 26186194, 28514442, 33961781]; OIP5 (IntAct/BioGRID) [PMID 27173435].
GOLGA5 interacts with OR13J1 (BioGRID) [PMID 33961781]; OTULINL (BioGRID) [PMID 31056421]; P2RY12 (IntAct/BioGRID) [PMID 26186194, 28514442, 33961781]; P2RY2 (BioGRID) [PMID 33961781]; PDGFRA (IntAct/BioGRID) [PMID 35384245]; PEBP1 (BioGRID) [PMID 31536960]; PHF21A (IntAct/BioGRID) [PMID 27173435, 34709266]; PHLDB3 (IntAct/BioGRID) [PMID 27173435]; PKN3 (IntAct/BioGRID) [PMID 27173435]; PLEKHA4 (BioGRID) [PMID 31091453]; POMK (IntAct/BioGRID) [PMID 26186194, 28514442, 32707033, 33961781]; PRKN (BioGRID) [PMID 35256949]; PSMD9 (IntAct/BioGRID) [PMID 27173435]; PTAFR (BioGRID) [PMID 33961781]; PTH1R (BioGRID) [PMID 33961781]; PXMP2 (BioGRID) [PMID 34079125]; RAB11A (BioGRID) [PMID 34079125, 37232246]; RAB1A (BioGRID/HPRD) [PMID 12538640, 12656988, 16902405, 35271311]; RAB1B (BioGRID) [PMID 35271311]; RAB2A (BioGRID) [PMID 34079125]; RAB35 (BioGRID) [PMID 34079125]; RAB3B (BioGRID) [PMID 34079125]; RAB4A (BioGRID) [PMID 34079125, 37232246]; RAB5A (BioGRID) [PMID 34079125]; RAB5C (BioGRID) [PMID 34079125].
GOLGA5 interacts with RAB7A (BioGRID) [PMID 34432599]; RAB9A (IntAct/BioGRID) [PMID 29568061, 34079125]; RABEP1 (IntAct/BioGRID) [PMID 27173435]; RABGAP1L (IntAct/BioGRID) [PMID 27173435]; RABGEF1 (IntAct/BioGRID) [PMID 27173435]; RAC2 (BioGRID) [PMID 31871319]; RAC3 (BioGRID) [PMID 31871319]; RCOR1 (IntAct/BioGRID) [PMID 27173435]; REEP5 (BioGRID) [PMID 34079125]; RHOA (BioGRID) [PMID 31871319]; RHOC (BioGRID) [PMID 31871319]; RHOG (BioGRID) [PMID 31871319]; RHOH (BioGRID) [PMID 31871319]; RHOQ (BioGRID) [PMID 31871319]; RND2 (BioGRID) [PMID 31871319]; RNF149 (BioGRID) [PMID 33961781]; RNF4 (BioGRID) [PMID 29180619]; RNF43 (BioGRID) [PMID 34702444]; RPRD1A (IntAct/BioGRID) [PMID 27173435]; S1PR4 (BioGRID) [PMID 33961781]; SAR1A (BioGRID) [PMID 35844135]; SAR1B (BioGRID) [PMID 35844135]; SCAMP2 (BioGRID) [PMID 33961781]; SEC62 (BioGRID) [PMID 32788342]; SLC2A8 (BioGRID) [PMID 33961781].
GOLGA5 interacts with SLC39A4 (BioGRID) [PMID 26186194]; SLC5A4 (BioGRID) [PMID 33961781]; SLC6A15 (IntAct/BioGRID) [PMID 28514442, 33961781]; SLC6A5 (IntAct/BioGRID) [PMID 28514442, 33961781]; SPINT2 (IntAct/BioGRID) [PMID 26186194, 28514442, 33961781]; SPPL2B (IntAct/BioGRID) [PMID 28514442, 33961781]; STRN (IntAct/BioGRID) [PMID 27173435]; STS (IntAct/BioGRID) [PMID 28514442, 33961781]; STX4 (BioGRID) [PMID 34079125]; STX6 (BioGRID) [PMID 34079125]; STX7 (BioGRID) [PMID 34079125]; SYNC (IntAct/BioGRID) [PMID 28514442, 33961781]; SYNGR1 (BioGRID) [PMID 33961781]; TACR1 (IntAct/BioGRID) [PMID 28514442, 33961781]; TAS2R19 (BioGRID) [PMID 33961781]; TEX29 (BioGRID) [PMID 26186194]; TFPT (IntAct/BioGRID) [PMID 27173435]; TGOLN2 (IntAct/BioGRID) [PMID 29568061, 35696571]; THAP11 (IntAct/BioGRID) [PMID 27173435]; TMEM132A (IntAct/BioGRID) [PMID 26496610]; TMEM17 (IntAct/BioGRID) [PMID 26638075]; TMEM216 (IntAct/BioGRID) [PMID 26638075]; TMEM9 (BioGRID) [PMID 33961781]; TMPO (BioGRID) [PMID 34079125]; TMT1A (BioGRID) [PMID 34079125].
GOLGA5 interacts with TNFSF18 (BioGRID) [PMID 33961781]; TRIM67 (BioGRID) [PMID 36215168]; TSPAN10 (BioGRID) [PMID 33961781]; TSPAN15 (BioGRID) [PMID 33961781]; TTYH1 (BioGRID) [PMID 33961781]; TUFT1 (IntAct/BioGRID) [PMID 27173435]; VPS33B (BioGRID) [PMID 29778605]; VPS50 (IntAct/BioGRID) [PMID 27173435]; VPS51 (IntAct/BioGRID) [PMID 27173435]; VPS53 (IntAct/BioGRID) [PMID 27173435]; VSTM1 (BioGRID) [PMID 33961781]; XRCC5 (IntAct/BioGRID) [PMID 26496610]; YEATS4 (IntAct/BioGRID) [PMID 27173435]; YIPF3 (IntAct/BioGRID) [PMID 28514442, 33961781]; ZDHHC12 (BioGRID) [PMID 33961781]; ZFPL1 (BioGRID) [PMID 34079125]; ZFYVE27 (IntAct/BioGRID) [PMID 28514442, 33961781]; ZNF281 (IntAct/BioGRID) [PMID 26496610]; ZRANB1 (BioGRID) [PMID 35944360].